Organism: Mus musculus
Source: Enrichr library MGI Mammalian Phenotype Level 4 2024
Set type: genes associated with a phenotype
Resource: http://www.informatics.jax.org/

Genes (31):
- Abl2 (ABL proto-oncogene 2, non-receptor tyrosine kinase)
- Bpifb1 (BPI fold containing family B, member 1)
- Capn2 (calpain 2)
- Capn3 (calpain 3)
- Cd24a (CD24a antigen)
- Cftr (CF transmembrane conductance regulator)
- Cpt1a (carnitine palmitoyltransferase 1a, liver)
- Cttn (cortactin)
- Cyp17a1 (cytochrome P450, family 17, subfamily a, polypeptide 1)
- Dyrk1a (dual-specificity tyrosine phosphorylation regulated kinase 1a)
- Fancm (Fanconi anemia, complementation group M)
- Fos (Fos proto-oncogene, AP-1 transcription factor subunit)
- Gem (GTP binding protein overexpressed in skeletal muscle)
- Hspd1 (heat shock protein 1 (chaperonin))
- Krt19 (keratin 19)
- Mapk1 (mitogen-activated protein kinase 1)
- Mmachc (methylmalonic aciduria cblC type, with homocystinuria)
- Nat1 (N-acetyl transferase 1)
- Odf2 (outer dense fiber of sperm tails 2)
- Pcsk1 (proprotein convertase subtilisin/kexin type 1)
- Pcsk4 (proprotein convertase subtilisin/kexin type 4)
- Ppp1r3b (protein phosphatase 1, regulatory subunit 3B)
- Rlim (ring finger protein, LIM domain interacting)
- Shb (src homology 2 domain-containing transforming protein B)
- Sub1 (SUB1 homolog, transcriptional regulator)
- Supv3l1 (suppressor of var1, 3-like 1 (S. cerevisiae))
- Tent5a (terminal nucleotidyltransferase 5A)
- THUMPD3-AS1
- Vav1 (vav guanine nucleotide exchange factor 1)
- Xist (inactive X specific transcripts)
- Zeb1 (zinc finger E-box binding homeobox 1)

Gene list: Transmission Ratio Distortion MP:0004179
